# familial male-limited precocious puberty

Organism: Xenopus tropicalis
Source: Alliance of Genome Resources disease annotations
Evidence codes: IEA electronic annotation

An endocrine system disease characterized by onset in early childhood of accelerated growth, early development of secondary sexual characteristics, and reduced adult height in males only that has material basis in heterozygous mutation in the LHCGR gene on chromosome 2p16.3.

Associated genes (1):
- lhcgr (luteinizing hormone/choriogonadotropin receptor): implicated via orthology, IEA based on LHCGR (Hsa)

Identifier: DOID:0111545
Synonyms: familial gonadotrophin-independent sexual precocity; familial gonadotropin-independent male-limited sexual precocity; familial gonadotropin-independent sexual precocity; familial precocious puberty; familial testotoxicosis; FMPP
Parent terms: is a autosomal dominant disease; is a Precocious Puberty
